Organism: Homo sapiens
Source: Harmonizome dataset ENCODE Transcription Factor Binding Site Profiles (part 3 of 3)
Set type: transcription factor binding site profile
Association: gene-transcription factor binding site profile associations by binding of transcription factor near transcription start site of gene in cell line
Measurement: transcription factor DNA-binding by ChIP-seq

Genes, continued:
BTF3L4 LMLN RPSA DCAF17 PITX3 CUL5 OCEL1 MRPL36 GGA1 CYB5D1 TUBD1 NUP107 ABHD14A TENT2 ZNF628 ARRB2 DDX11 OTULIN PLK1 IFT56 VPS37D PIGF KLHL21 DRG2 IMPA2
RPL4 SLC4A11 NFIC DPY19L2P2 TIPE1 SNRPD2 FLJ13224 MEPCE NSMCE1 RNASEH2B DDIT3 GAPDH SLC39A11 PRKAR1B IL32 SDHAF4 N4BP2 NOP10 NOC4L TSN RBM8A MYO5C EZH2 TMEM87A TMEM116
RAB20 MLYCD FOXN4 MIR1915 HDGF PEG3 POLR1E LDHA SNORA6 ZNF408 RNU6ATAC PNN CBR4 TSACC RADX ANKRD24 ATP8A1 CPN2 ZNF451 DIP2A SPAG9 TMEM101 PGM2L1 HDHD2 TM9SF1
GDAP2 LTN1 SNX27 SPAG4 PAN2 AKAP9 ZNF253 B4GALT5 ETV1 PACC1 ALG14 MYO1H LGR5 UGDH CTBP1 TBC1D9B SNORA70 UHRF2 TRIM32 DR1 POLE2 PSMD5 SH2B3 DNAJC5 ZNF394
INO80B-WBP1 ZNF252P-AS1 ARV1 TNFRSF10D TIGD1 OXR1 GADD45GIP1 DHPS TIMCC LRP12 RSPH3 AGL CBR1 SENP2 MTA1 CEP57 HNRNPA1P10 PRMT7 TENT4A MYC ACBD7 TMEM44 PIGL NUDT4B SH3BP2
LOC145837 AKAP7 KRTAP10-6 SUMO2 POLA2 PCYT1A XBP1 SLC9A5 RGS11 NXT1 MIR3176 BUB3 MARCHF8 PALS2 POLR1B MAGOH LRRCC1 NAP1L1 PRR5-ARHGAP8 GTF3C4 CLPTM1L SETBP1 SERPINC1 GRWD1 ZAP70
NMNAT1 CHORDC1 PLGRKT FKBP10 DUSP6 ITGB3BP EEF1AKMT3 WWC2-AS2 NAB1 RAB32 ICE2 RPAIN MORC3 ADISSP HAGH TRAPPC6A TSPAN14 EPM2AIP1 CSRP1 MPI SCAMP4 EP400 ESF1 RALA SNX3
PRPF3 RAB34 HADH PSMC2 SEC61G ETV3 ASAP2 SLC25A5-AS1 SYVN1 PTCD3 EXOC3-AS1 CNOT2 METTL3 PTPRH ART4 DARS1 FOSL1 MKS1 AHI1 ART5 TNRC6B KPNB1 NAGA LCLAT1 BMF
ACTG1 BOLA3-DT ALDH7A1 APRT SUSD3 SETD6 NCOA7 SNRPC BMP4 C1orf35 NEU1 TMBIM4 PPM1K LOC440028 TTC23L SYNGAP1 ZBTB49 PDCD11 QTRT1 USP38 SEPTIN10 CCDC6 IKZF2 CLDN7 TBCE
LOC100506469 SF3A2 NUDT18 STAT1 SHARPIN TOMM34 CPNE8 ZNF669 SPATA4 BORCS5 PSMD9 ORAI1 DNAAF6 EXOSC3 SH3PXD2B GMPPA RPL13A TANC1 OXA1L STK35 THUMPD3 PGLS MIR143 PRKACB COX14
H4C11 TGOLN2 TCFL5 GNAZ TMEM131L PHF19 OTUD5 RTTN ZFR2 MAPK8IP2 QDPR CCNC SMAD6 KRTAP12-4 CS GLO1 GALNT18 MAGOHB COBLL1 TRIP12 DDX20 RPP38 FGFR3 CD8A FERRY3
LAP3 PAN3 BMP8B RAE1 CRLS1 UTP14A LINC00304 ETFDH ELMO2 UTP23 ZMIZ1 TNFRSF10A-DT ABCB6 JTB ATP5F1B COIL HOMER3 KAT5 GLCCI1 SLC61A1 CENPB CCDC25 TNFAIP3 PUS7 ANKS6
TOMM20 HNRNPH1 RLIG1 SPINDOC TMEM38B CHKA ZNF707 VAPB GLOD4 KLHL11 ZNF416 BHLHE40 LRRC56 CCDC86 GPATCH4 ARMC5 MCRS1 POLE C6orf132 BCAS1 VMP1 PRDX5 HSF4 KANSL3 HERC1
RAD52 ETV2 ATF7IP2 YKT6 TOMM20L ZBED3 H3C10 DDC BTN3A1 DUSP7 PSMD7 SELENOT ARMC10 GRK4 INTS10 CCT3 DNAAF5 MARS2 SERINC5 TMEM45B RPS4Y1 HM13 MISO1 YAF2 IL12A
ACTN1 NSL1 ARIH2 SUPV3L1 MIR1908 SLC2A10 RSBN1 CEP295 SNRNP70 PSRC1 RRP1B MIR3656 RAD51AP1 UNC50 RPS3 MMP11 PIGY CKS1B SMAD4 IBTK AGA NMNAT3 STX16-NPEPL1 C2CD5 L3HYPDH
ARHGEF39 CHSY1 MIR200C PPP2R5C TCEA1 SLC7A6OS ADAMTSL5 ZNF566 MPHOSPH10 OTUD1 DDX1 PXDC1 HMGN4 TP53RK TRMT5 GTF2H1 DTD2 ATP6V0B TMEM79 CTH NDUFAF7 SON ATG101 RAB24 SEPTIN12
GGCT MED20 DENR FPGS ENOSF1 POLRMT ZNF580 IQCK ANP32B SFT2D3 FDPS GET1 HPS4 FGL1 USH1C TAF1D CAD CREB3L4 FKBP5 MTHFD1 FYRD1 PWWP2A SIDT2 LRRC41 ZFP64
PTCD1 TRUB2 DLEU2 EVA1A MCM3 TRAPPC10 RAP1GAP METTL23 EOGT NCAPG APIP TMEM43 AGBL3 CD164 H2BC15 LINC00475 UPK3A ALDH16A1 ATP5MC1 ITGA2 PDE6G DNAJC9 LATS2 MAP3K8 DNMT1
ZNF771 SERPIND1 TGS1 GCSH PLAC8 ANO6 EXOSC8 UBAP2 SLC38A1 PSMG1 TGFB1 CLTA DCTD EIF2B5 SLC35G2 HAL GPRC5C KHK LOC100506844 SGCE NAGLU CCND3 COA4 ZFP69B PELO
CDK10 CYFIP2 DYNC2H1 ATP5MC2 CCDC34 DDX59 EIF2D ALG10B AAMDC GEMIN5 PKD2 RBM27 COA7 TMEM102 SRGAP1 CCDC50 DUSP19 FBXW4 RACK1 NINL MIR3143 BPTF PAFAH2 LOC100130451 CENPQ
HSPD1 HIGD1A ITGB1 DNTTIP2 DIS3 WDR44 SSX2IP MAFK TUBGCP3 CAV2 DENND6A ACAP3 UBE2M SLC2A1 SNORD58A RPA2 TOP3A CYP11A1 GNA11 RBAK SNHG1 HDAC5 TMEM68 MIB2 RPL22
CRY2 KIF20A SNORA44 DPH1 CHGB RPS8 ACADM VHL SH3YL1 ING3 TLCD3A SLC33A1 UGGT2 PLK3 DDX51 ANXA4 HEY1 LOC100129518 VAC14 ENO1-AS1 MIS12 FABP5P3 KCNC4 NSUN5 SREBF2
ESRP2 MAP3K12 SLC39A9 ARHGAP12 MOB2 MGA OSER1 PDHX DEPDC1 ACAT1 FAM20B PPP2R3C RPP38-DT FA2H EMC3 RNF44 MXD4 WDR53 PIAS4 CCS C1orf174 EME1 EXPH5 TMEM258 TMEM177
SMIM24 RANBP2 RTN3 SERPINA5 DPH7 C22orf39 GPN3 GNPNAT1 PPM1M LOC93622 KIF9 DNAAF4-CCPG1 MCOLN1 SRRM2 ZNF121 SDF4 ALG10 ZNF786 SLC66A3 ALKBH2 EXTL3 TMEM94 MIR3191 MACF1 STARD3NL
STARD7 SNORA31 ADAMTS17 POLDIP3 TRIM47 ZNF692 PRODH2 MPO WDR3 RBM17 CCNB1IP1 TAF9 SPG7 ADO LOC400548 NUP214 NDUFAB1 FTCDNL1 SLC25A20 GK ZNF146 HEATR5B AFMID CDC73 EBF4
UACA RNF2 CFAP61 NMRAL1 MRPL46 CNNM4 GLRX5 ZCCHC7 MRPL34 LIPT1 C11orf71 ERCC6L2-AS1 MBNL3 BTD GABPB1-IT1 MIR3618 DCAF1 UBALD1 DSCR9 NOM1 LMNB2 ZNF688 ZDHHC24 BORA APOB
SLC35B2 FAM234A RITA1 TP53TG1 CALCOCO1 MGMT SLC25A37 INTS4 PPIF ADI1 AHNAK TDG PPM1B CTNNB1 NT5DC2 DPP9 DGKE SMAGP TMEM243 SYNJ2 LINC02897 TMEM220 BTBD19 ZFP62 BCOR
SNORD45A NNT CFAP184 DMGDH LENG9 SRSF12 VPS16 ZNF687 SLC6A11 APEX2 MRPL16 PVT1 RNF43 NAPA TXNDC11 EBPL SNX17 YIPF1 WDR37 DCLRE1A ZMPSTE24 COX20 LOC100129046 DNAAF8 FEN1
MAP3K11 MACROD1 ASAH2B SPOP PTPN23 ZNF30 PYGL SIRT6 MED26 STX6 FXN THOC5 BSG IMP3 C15orf40 SECISBP2 PCID2 GEMIN6 TTC27 SULT2A1 LRP4 UBE2Q1 KRR1 LEKR1 DEMA1
DNAJC14 RPL13 IZUMO4 APOC1P1 TRNT1 FARS2 MIR718 KISS1R HNRNPK MYO1E ZNF256 MAPKAPK3 REXO4 RCL1 HPS5 SMARCC2 OSBP SNORD60 HMGN3 HACD1 ZNHIT2 CFAP97D1 RPL34 IVNS1ABP CNNM2
SLC44A3 DOHH FAM162A RAPGEF1 TYK2 QKI LOC100506083 NEMP1 AATF ISM1 GALE BCL2 CPVL ABHD13 DNAH10 IARS2 DAPK1 POLR2A ARFIP2 ITGAE LOC344967 CCDC124 ERI3 PERP PEDS1-UBE2V1
RNF121 USP28 CNPY3 ROR1 MAML3 TSEN15 ZFYVE26 LMO4 ADPRM CMTM7 SLC22A3 TSPAN4 PABPC4 LIPC MON1A EXOSC2 ABCG2 XPNPEP3 H2AC14 EBAG9 SBF2 SPG21 MAGI2-AS3 CTU1 SNRPF
NUDT2 SLC39A13 TES PPP4R2 LANCL1 RHEB CD2BP2 MSH6 ICA1L TOR1A PYM1 MGME1 PATL1 TCAIM DBI CARF MIR3189 ZNF57 NDUFS6 IFT172 PM20D2 SPRY2 NSMAF ZBTB37 RNF139
MTERF1 MIR345 NOP53 STAMBP MGAT4A SLC2A8 ZC3H14 CCDC32 SUCLG2 TMCO1 TBC1D22A PBDC1 MIR320A LSM7 CATSPERD MST1P2 IER5 SHMT2 NAT9 CEP78 CDK19 CEBPB CALR UPP1 TTC19
CD46 SNORA24 SLC7A6 ZFP36L2 USP1 C10orf95 FBH1 MIDN METTL18 CDKN2D SERTAD2 NVL UNG FAM24B FCF1 MED22 TPBG C6orf89 CDC14A ALDH6A1 ZNF501 RWDD2B MCMBP POLR1H MOB4
DSP UBAC1 STK33 SLC35A3 ABCC11 UBL7 LDLR NAA38 RDH10 FOXO3 TRIP11 LTO1 SOD2 PIGO ZMYM6 KLHL20 PRRC2C U2AF2 PDIA5 CPPED1 RPF1 BSN-DT ZSWIM7 SLC12A2 NKD1
LCN10 ITGA1 POLR1G QPCTL TBC1D14 MRNIP C16orf95 ZFY TMEM255A NXPE3 RRP8 PEX11A ZNF382 PWWP2B MRFAP1 CCDC28A FEZ2 SLC27A4 PFN1 PRKY SIRT1 FUT6 PDZD9 FAN1 DBIL5P
C6orf52 DEPTOR PPP3CB HES6 NLE1 ZBTB35 SAMM50 ZNF184 UBE3D TWSG1 PALM2AKAP2 RGR IDNK AMD1 METTL13 ZNF236 CCDC51 UBXN2B GTPBP2 HMGB3 THBS1 ELAC1 MEMO1 FOXP1 SLC30A6
CLN3 MIR17 MIR18A C3orf80 BNIP2 SLC25A5 TAF3 TBC1D12 H2AC11 HOXD1 MDH1B POC1B-GALNT4 ASH2L TIGD2 DMAC2 POPDC1-AS1 TSEN54 SNORA21 SETDB1 CDC34 TIMM9 CDK5RAP2 RPS13 CDC5L RPLP2
VDAC3 EIF2AK1 DCP1B POLR3D COL2A1 METTL8 NUDCD3 LRRC37A3 ACTR3B RBM14 ZNF749 FAM168B ZMAT1 MTFR1 H1-10 KEAP1 EEF2 EIF2S3 ZNF670-ZNF695 MYBL1 CCDC39 MTF2 TMEM248 SNRNP40 PPP1R9B
C17orf58 POC1B FKBP7 WWP2 DNAJB12 GATA2 ZBTB48 MCF2L-AS1 GPSM2 RPS15 FSAF1 POU6F1 IP6K1 TNFAIP2 SERP1 RNF185 PEG10 USP3 CIRSR ARF6 MCTS1 FBXO3 TMEM192 SESTD1 LBR
SUMF2 SCAF8 SEC24B KLF6 ANKRD12 FBF1 CCT6A2P PXN CALM3 SNORA14B SENP3-EIF4A1 G6PC3 SLC35F2 DPP4 CDC37 RGS9BP TFCP2 STK26 BUD23 NAGPA SGO1 TK2 MT1H LINC01547 HMOX2
PLD3 UGT2B7 TCL6 RPL27 IGF2BP1 TEAD4 GTF3C6 TSR1 SNORD50A ATE1 GNL2 LOC100506023 TCTN3 H2AC13 MGST2 EPS8 LTBR FAM76B SNORA78 ACTR2 ZBTB14 RAD54B BCS1L DARS2 LYRM2
CRY1 RNF149 MRGBP AHSG HERC5 CAMTA1 SLC38A9 PPIH TSEN2 FLCN CCDC85C C1QBP FAM43A NIF3L1 ZDHHC5 INTS5 SRARP PROZ HSP90AB1 LOC440600 EXOC5 MDN1 PDXP LINC01600 HMGA1
MTRFR RRP15 ISL2 ARHGEF16 BANF1 LINC01465 ZNF799 DYM CALM2 IL1RAP RPS24 POT1 SLC71A1 TMEM187 CDCA4 IER3 SLC35A5 GTPBP1 HBP1 MAB21L3 THOC2 PPAN-P2RY11 AIFM3 PDE3B LOC150776
UBC RCOR1 ADSL SLC7A5 HSPB1 STEAP3 UBXN8 NATD1 KNOP1 SNRNP27 APH1B ZIM2 DNAJC9-AS1 SNORD25 RBM14-RBM4 CTPS1 KLHDC1 CMPK2 EIF2A GNL3L SNORD1C SIX5 FARSB HILPDA PRKCE
SRPK1 RBM28 SLC30A10 UTP18 ANAPC5 HSPE1 CDKL3 FANCF RELN PPP1R13L CDC25A PDGFRL ATG16L2 TASOR DIP2C-AS1 SYNGR4 MRPS15 PPT1 SLC25A28 RBBP4 PTHLH HINT1 DDOST ZNF234 CTDSPL
LYNX1 COG6 ENOPH1 SC5D NUAK2 PITPNC1 RBAK-RBAKDN WDR54 C5orf22 PCMTD2 SLC20A2 IRF2 MMUT USP37 THAP10 PGAM5 QTMAN EZH1 CYP1B1 KIF13B SDC2 FAM161A TOR4A BTAF1 GCH1
LOC728730 SYT7 JAKMIP1 ANKS3 CELSR2 AGT RNF126 CABIN1 NFIA KIAA0753 C4BPA NR2C1 SEC23IP IPO8 XRCC2 SNORA13 MIR4523 SEPTIN11 ZNF250 FOXRED1 NTPCR MIR3928 AGTPBP1 AUP1 KIF2A
PPP1R15B FAM120C LOC100506746 TMEM25 ABCC4 DIAPH1 SFT2D2 CCNA2 DELE1 DDX5 ACVR2B AMPD2 RAP1B TSG101 LUC7L2 CARS1 NT5C OGA CTSH RBKS RBL1 ADAM17 CCDC171 DHX33 LHX4
RBFA USF3 HINFP SNX24 LINC01621 RBM34 YBEY ZHX1 LRRC8A SEC24B-AS1 C2orf69 LETM2 ATAD2 PFDN4 EXO1 TMEM223 RALGAPA2 MEF2D MUC5B NPM1 PDK3 PRDX3 TXN2 NR2C2 SLC25A51
VOPP1 ZNFX1 KDM4C ERO1A NUP43 COMMD4 IMPACT ALDH18A1 DDIAS MPC1 MXD1 RPL41 MRI1 FKBP4 RABGGTB KDM1A UROD SNORD12C COG1 TEF EEF1E1 BZW2 RNF125 FMN2 PCOTH
ARSA SGO2 FAF1 LOC100128531 PDCD6 DDX46 BCAP29 UBFD1 PGRMC1 PNRC2 BARD1 CENPI HECA SNORA67 ABHD3 TAF1A SF3B3 DBR1 MIR4505 SAMD1 RNF103 SACM1L OTOP2 SNORD65 SENP6
DDX3X CCT8 NACC1 RRN3 ZBED6 EXOC3 C1orf198 NAA20 CNPY2 ERCC6 HECTD3 MTERF4 MICALL2 HOXA5 APPL2 SOCS2 RAD1 SLC39A1 EGOT IMPDH2 CRADD SH3KBP1 TBL1XR1 LRR1 SNORA16A
ZNF487 C9orf40 SERPINF1 USP34 PQBP1 DMAC2L SFXN4 VPS36 USO1 PIF1 SAMD4A RNF38 CEP57L1 PANK3 GRB14 MSL2 PON3 ADORA2B COA1 H2AC4 TPD52L2 OXSM DERL1 RAB40B HROB
ACTR6 TENT4B CCDC159 CLPX GREB1 SNORD54 RAB21 GPC2 ZNHIT6 VPS54 GSTCD TERT PRELID1 SCARB1 ANKRA2 RPS19 SCARA3 MBD3 C1QL1 ZDHHC23 RAD51B CLOCK RSU1 NDUFAF5 TEN1-CDK3
GFOD1 ARRDC4 LYAR ST3GAL3 PHGDH CCNDBP1 HERPUD2 PSMA3-AS1 ZKSCAN8 PVR MIR760 ACAD9 UFSP2 EEF1AKMT2 DDX56 PRORSD1P SNORD35B TCERG1 CCDC47 ISM2 GLUL RNF166 SMG5 VPS13C TMEM51-AS1
RRS1 METTL2B GID8 PET117 GATB MSANTD3 ZNF879 ING5 LCA5L SLC43A2 PEX2 TRIM9 EPHA5 CRYL1 ICAM5 RABEPK WDR45B PRPF38B LOC389247 CDK3 SRPRA HIVEP2 SF3A3 L2HGDH ZBTB25
SLC3A2 NUDT8 FBLN1 TSTD2 INTS1 CYB5B MMADHC TXNL4A SCAP EIF2AK2 SMAD1 PDCD4 TTL METTL16 TARS2 SLC25A38 BRWD1 RPL30 MAP4K1 DMTF1 AREL1 LOC100131655 ZNF280B DXO CASKIN2
GCAT FOS FANCI CYP24A1 MRPS34 CCN1 PHF5A RAD51D RNF157 INTS9 COBL TTI1 PPAT SLC25A15 ANAPC11 NOC2L HACL2 TP53BP2 CCDC186 LOC100289361 MSRB1 ZRANB3 PPIL3 MROH8 NKAPD1
ZNF276 PAQR3 UBE3A CLHC1 UQCR11 LOX C18ORF21 PIBF1 ALG6 JMJD6 NDUFA2 SERF2-C15ORF63 COQ2 ZNF221 LRRC58 NDUFAF2 WDR77 NFX1 SEMA6A MORC2 ARB2A LAPTM4B SNRPE BRAP AGMAT
RPS6KB1 LARS2 LOC644961 G6PC1 NCKAP1 IPMK RASA1 BDH1 TSR3 ATP5MF-PTCD1 MIOX EXOSC5 SHTN1 SLC25A36 MFN2 SOX9 RFFL ZNF391 HSD17B11 PTPRG CDPF1 MRPL23-AS1 RPS10 STAMBPL1 ZNF318
RPN1 AGBL5 PXT1 GNB4 MINDY2 TNS3 JUNB PRR11 TMEM126A MLKL AMN1 SLC35E3 STX2 ZNF573 CAPZA2 ANKRD28 OSTC MAP6 ZDHHC21 TTLL7 PCGF5 PRR19 SAMD13 PNLIPRP2 SIX1
ATF1 TRA2A FYCO1 RBM33 CLTCL1 SLC29A1 HAUS6 SMCHD1 MGST3 PIP4K2B SOAT2 VNN3P H2AZ1 POGZ SREK1 ASB13 SPNS1 LOC652276 PRPF18 GORASP2 BPNT2 SOBP GJC1 AKR7A2 ZNF33B
C21orf91 ABCB7 URB1-DT LSG1 GUSB WDR1 USP12 DYNC1I2 WARS1 EPO SMC1A PIGG NEMF RNF207 C9orf43 C7orf25 RTKN MIR4638 PHB1 NDUFAF4 RNF144A TTC41P ZSWIM6 SPOUT1 DDX39A
TIPIN P4HA1 SLC35F5 MIDEAS ZFAT IFT38 AMER1 EMG1 ZNF644 DIP2B DSG2 PAOX C11orf24 TMEM185B TMEM98 SLC12A7 SNRNP35 CLDN23 MYB GOPC POLR3G TPP2 MMAA PSME4 HERPUD1
DNAJC1 HOXA4 TOLLIP PSMB2 MYCL RBM12 PMS1 PBLD GOLGA8A MIR2277 NFE2L1 FDX1 FOXE1 TOX3 MIRLET7I ZNF792 FAM151B REXO2 SH2D5 DNAJC21 SKA2 EPS8L2 FAAP20 FAM133B DZIP3
UBE2F-SCLY PCYT2 CHST10 TLL2 GDF7 MRPL27 SLC6A9 KIAA1586 AGXT PLOD2 MKRN2 KMT2C GMFB SOS1 QSOX2 EXD2 VMAC C19orf47 SNORA48 SHC1 METTL1 CBFA2T2 GATD1 ZFYVE27 H2BC17
NUDT15 TXLNGY FAM120A UBL5 IGFBP4 PNPT1 MOSPD2 UNC79 RYBP SRP19 MANBAL RPS23 LAMP1 CADPS2 DUSP22 ZNF593 SLC38A6 H2BC9 JPX TMEM161B TXNDC5 PIEZO1 RAB17 DHTKD1 COMMD10
TTC17 INPP5A SLC25A43 FBXL3 CNTLN H3-4 TMEM41B RFX3 SNORD18A CYP2W1 TEX2 RPS2 AGFG2 PLEKHG6 KCTD14 TSNARE1 STPG3 TDRD3 ZBED11 RXYLT1 TMEM150A TNFRSF10B TRIM65 ITPR1 AQP11
MATR3 H1-10-AS1 FAM111A HCFC2 KDM7A ZNF747 SRP72 MCCC2 ASRGL1 TRAF3IP2-AS1 ZNRD2 EEFSEC PASK TINF2 RSRC2 SSBP3 PHOSPHO2-KLHL23 MAF1 HGSNAT CDKN3 PRDM12 GOT2 TSNAX VPS18 ZC3HAV1
DLG2 LOC113230 SAR1B C9orf85 CCDC22 DGCR6L SIVA1 URGCP CUX1 FLVCR1-DT NUDCD2 CBLB FADS2 LRRC73 DENND6B DHFR2 EMC1 TBC1D16 MRTO4 PLEKHN1 SMIM12 OTUD4 COLGALT2 SLC30A7 PDCD5
ARSK PIERCE1 DANCR SNORD46 SNHG5 UGT2B4 FGA FUT5 KLHDC4 SORCS3 PGK1 SLC25A13 TTI2 SEPSECS LAPTM4A SDHD MYBBP1A SAE1 DHX34 C1orf52 LIME1 ZFP30 NQO1 NAF1 GRHPR
KAT6A SELENOH DAB2 CISD2 SOD1 TMEM268 MRPL12 RIOX1 GLYR1 SLC66A1 NUDT4 RBMX ARMCX5-GPRASP2 ACTMAP ZBTB45 TBPL1 ABCF2 MRPL45P2 KXD1 POPDC3 RAB18 TMEM168 PPP3CC PLXNB3 UBQLN4
CCDC57 MFSD11 PIEZO2 GBA1LP ZNF304 ADHFE1 SNORD96A SPPL2B FAM3C THOC1 TTC4 LINC00471 MYOM1 MOB3C COX17 XPNPEP1 MED11 SDR39U1 MIR3913-1 MSI2 SHROOM1 CBX2 KIF24 TCTN1 NSUN7
RGS14 EIF3M BOLA1 PANX2 RPL23 NFYC ZNF148 RPE LOC100132215 GNAQ SIAH2 ATXN7L3B PHC3 SCML2 SETD2 MIR22HG RSL1D1 FOXD1 MXD3 CFAP20 SLC39A6 GCKR LOC339803 PRMT2IP LOC284023
CTSA LRP6 DENND2C LIN28B PARP3 DAGLA MIR1469 CENPA FBXL13 CSTF2 DNAJB9 SMIM14 LARP7 ST3GAL1 AHR APOLD1 PPP1R3D CRTAP STUB1 USP32 PIGP THAP7 DCP2 PON2 MICU2
RIBC1 S100A10 ENKUR KDSR PCED1A PCCA EIF4ENIF1 CCL20 JPT1 ZNF260 TRIM15 ITPA FBXO30 BLOC1S4 MALSU1 MRPS35 ZNF655 CAPRIN1 VDAC1 COL9A2 COX18 TRIM25 TSPO2 MIF4GD PRNP
LOC647323 RIN1 MIR4741 ZNF485 CRYM APOM UTP15 MRS2 ADM CTDSP2 LOC100507053 XRN1 CHST12 DTWD1 CCNT1 ARF4 NAT8 ILF3 UXT ZNF317 TEDC1 MTHFD2 BUD13 TMEM14B SARDH
AHCTF1 LYSET RNF220 NOP2 MTG2 RSBN1L NUFIP2 CMC1 FLJ37035 NOL12 COX15 LOC100128398 URB2 BPNT1 TMEM140 MAPDA SLC29A4 PPWD1 ST7-AS1 FIGN RBMS1 FAT1 FAM114A2 COQ4 ZNF143
RFC2 RBM3 GPR176 LOC286190 NABP1 MIR3939 SNHG9 EIF4H ACAD11 ABCB4 MFSD1 GSE1 IFNAR1 SNORD76 CRYZ LDB1 MRPS25 CHCHD10 SPATA2 ATF7IP BRK1 RASSF8 ZNF438 VTRNA1-2 LOC100507194
AP3S1 MRM2 NCBP1 SLC25A29 SUB1 DCPH1 MIR153-1 MAP4K4 NOP14-AS1 RAD9A SSR3 ZBTB44 WAPL NUP54 CHST13 FKBP1B POU4F1 SFXN1 RPL26 TIMM8B ARL5B TFF3 UQCC5 CEP104 PPM1F
MYADM ZNF646 MUM1 SNU13 RNF138P1 NEU4 ASTE1 CUTA TNIP2 LRRC40 ZNF787 PLS1 AKAP10 TRAPPC8 ING2 AIG1 HMGN1 STXBP3 FTO CIRBP-AS1 RTF1 NDUFC2 EPC1 C2orf15 PBRM1
FRG1 LIN9 NLRC4 TPRKB TMEM106B DCAF16 IKBKB CAAP1 RPL29 NADSYN1 CCT6A ANP32E GUF1 CLNS1A TADA2A WDR41 PHYHIPL TUBB4B GPER1 CHD1L BHMT SRP68 LOC148413 TBX3 TAGLN2
SLC25A6 LOC100131564 TNFRSF13C SLC25A12 COX10 SLC2A13 CACTIN PSD3 PACSIN3 KPNA2 UBIAD1 OGDH GSAP WDR5B PSMD13 LSM14A ZNF846 RPS27A COASY SNORD15A MIR301B PPA1 FBXO48 MSX1 GIPC1
GNAL CYP2R1 ASCL2 CRLF3 USP18 ZSCAN9 MFAP3 SNX25 HMBOX1 ILK TXNDC9 ST7-OT4 SPEN-AS1 FOXA2 TATDN1 GTSE1-DT NUDT9 RPS6KC1 MTRF1L AASDHPPT NBR1 VWCE MIR193B ANKRD42 LOC648987
BLCAP RWDD4 NIPSNAP3B POLR2M MIEF1 STOM ARRDC2 RPS20 PODXL2 SLMO2-ATP5E RPUSD2 AACS INO80E ZNF605 SNX15 ACOT9 SLBP FASTKD4 COPA DLEU1 ENKD1 COL27A1 ARSD EED MESP2
SETD1B SLC22A5 COQ8A TMEM62 SLC40A1 ORC3 LPIN2 CEP63 ABCA3 EEF1A1 MANEA ZFP91-CNTF TMED10 CTDSPL2 EEPD1 KIAA0232 SLC50A1 RNF144B SNORA71D CAPRIN2 PRPS1 CGREF1 GLB1L2 SLC13A5 TMEM230
PIM1 RPRD2 ANKRD37 SDHC NTSR2 AANAT RFX1 RBM7 IFI27L1 NUDT1 BRI3BP ICAM4 ALDH1L2 DOP1A HAUS8 PPM1L ARL2-SNX15 FRAS1 RHOD ZNF624 LDLRAD3 RFESD PSEN2 ST6GALNAC6 CCDC191
ACVR1B VPS37C FGFBP3 CPQ CXorf66 RGS2 PIGU CDC20 TARBP1 CP SNAI2 GPRIN1 SCARNA13 MACIR STT3A TSLIG1 ZNF503 DNAH14 ATF5 SERPINA10 MAPK12 IFRD2 RPL13AP5 MRPL57 AUNIP
PSMA4 ARL15 ENY2 CYP51A1 MPLKIP ZNF496 ELOVL6 OGT SLIRP TUBB6 RPP14 AXIN1 MNAT1 POLR2B UBE2S DICER1-AS1 TSKU NCAPH FEM1C EIF4E ERMARD STIP1 FBXW2 VAMP4 VTA1
FKBP9 IFIT5 FAAP100 EIF4G1 PPA2 DHRS3 HSF1 MLH1 CYP20A1 MLF1 CAPN7 DYRK1A LIN54 IMP4 MEX3D FMO5 KIAA2013 GM2A ASB9P1 CHMP4C ASF1B NCOA6 TOMM22

Gene set: MAX_HepG2_hg19_2
